Set: ZNF263 human tf ARCHS4 coexpression
Species: Homo sapiens
Database: Enrichr library ARCHS4 TFs Coexp
Set type: genes whose expression correlates most with the named gene across public RNA-seq samples
Resource: http://amp.pharm.mssm.edu/archs4

Genes (299):
AC005363.9, AC009302.2, AC010240.2, ACIN1, AEN, AKT1, ALYREF, ANAPC2, ANKRD18A, APH1A, ARFGAP1, ARHGAP17, ARHGAP19, ARL13B, ASXL1, ATF3, ATF4, ATG13, ATP13A1, ATP6V0A2, ATXN1L, ATXN2L, ATXN7L3, AVP, AXIN1,
BET1L, BLTP2, BMI1, BRD2, BRD9, BTF3L4P1, BZW1P2, CASP2, CBX4, CCAR2, CD69, CDK12, CHERP, CHST11, CHST7, CLK2, CLUHP3, CNOT1, CPXM1, CRTC2, CTB-95D12.1, CTDP1, CXorf65, DCAF15, DDX21,
DDX23, DDX42, DEF6, DENND11, DENND2D, DERL1, DHX38, DIDO1, DNAJC18, DYNLT4, DYRK1A, DYRK2, EDC4, EEF1A1P26, EEF1G, EEF2, EGR3, EIF3B, EIF3C, EIF3I, EIF4A2P1, EIF5, ELK4, ELMO2, EMD,
ETF1, EXOSC1, EXOSC10, EYA2, FAM168B, FAM53C, FBRSL1, FGF20, FUS, FXR2, FZR1, GABPB1, GAK, GAR1, GATAD2A, GCN1, GGA3, GPBP1L1, GRAMD1A, GRHL1, GSK3B, GTF3C4, GTPBP6, GUSBP4, GUSBP6,
HADHB, HBS1L, HDAC5, HIPK1, HIVEP2, HNRNPL, ICE1, IDH3B, IL2, IL21, IL2RG, IL3, IL31, ILF3, INTS6L, IPO7, IRF2BP1, JADE2, KAT2A, KCTD5, KDM3B, KDM5C, KHDC4, KIAA1143, KLF10,
KLF16, KPNB1, KRR1, LEMD2, MAPKAPK2, MAPKAPK3, MBD1, MBTPS1, MCM2, MED26, MEPCE, MIDN, MIIP, MOB3A, MOGS, MPL, MRPL24, MRPL50, MTA2, MTHFD1L, MTOR, MTPN, MYBL2, MYO1G, NANOS3,
NFKB2, NMT1, NOC2L, NOL6, NOLC1, NOP14, NOP2, NOP53, NOP9, NRBF2P5, NSD2, NTAN1P2, NUFIP2, NUP153, NUP188, NUP85, OSER1, PANK3, PARP4P3, PAX4, PCDHA3, PDCD11, PES1, PIGC, PIGS,
PINX1, POC1B, POM121, PPAN, PPAN-P2RY11, PPP4R3A, PPP6R1, PRKAR1AP1, PRMT3, PRRC2B, PRSS53, PTBP1, PURB, QSOX2, RAB35, RABL2B, RAD17P2, RASGRP1, RAVER1, RBM15B, RCC2, RECQL4, REXO4, RHOT2, RLIM,
RNF139, RNF220, RNF40, RNPS1, RP11-119F7.3, RP11-155G14.1, RP11-274B21.3, RP11-298A10.2, RP11-393I2.2, RP11-497H16.5, RP11-555H23.1, RP11-591L14.1, RP11-91P24.1, RP11-927P21.5, RP3-468K18.5, RP4-713B5.2, RPL23AP44, RPL3, RPL7A, RPL7P52, RPS2P44, RPSA, RRP7BP, RSL1D1, S100A11P2,
S100Z, SAMD10, SART1, SESN2, SETD1A, SF1, SF3A1, SFPQ, SLCO1C1, SMARCD2, SMG5, SMPD4, SNRNP200, SNRNP70, SRRT, SRSF1, SSRP1, STAG3L3, STK24, STK24P1, STK40, STRN4, SUPT5H, SUPT6H, SZRD1,
TAB2, TAOK2, TBKBP1, TCF3, TENT2, TEPSIN, TIGD7, TMCO6, TMEM102, TMEM234, TMEM259, TPD52L2, TPT1, TRAF3, TRAPPC10, TRAV16, TRBV6-2, TRBV6-3, TRBV7-3, TRBV7-9, TRIM28, TRMT1L, TSPAN31, TTC13, U2AF2,
U91328.2, UBA1, UBE2Q1, UBP1, UBTF, UPF1, USF1, USP19, UTRN, VMP1, VPS18, WDR5, WDR89, YRDC, ZC3H3, ZFC3H1, ZKSCAN8, ZNF316, ZNF430, ZNF598, ZNF646, ZNF768, ZNF787, ZRSR2
